neurodegeneration with brain iron accumulation 4
Drosophila melanogaster, Alliance of Genome Resources disease annotations

A neurodegeneration with brain iron accumulation that has material basis in autosomal recessive inheritance of mutation in the C19orf12 gene on chromosome 19q12.

Identifier: DOID:0110738
Synonyms: MITOCHONDRIAL PROTEIN-ASSOCIATED NEURODEGENERATION; MPAN; NBIA4; NBIA due to C19orf12 mutation; neurodegeneration with brain iron accumulation due to C19orf12 mutation; neurodegeneration with brain iron accumulation type 4
Parent terms: is a autosomal recessive disease; is a neurodegeneration with brain iron accumulation
Evidence codes: IEA electronic annotation

Associated genes (2):
- Nazo (nazo): implicated, CEC (TI{TI}Nazo<KO>) PMID:38335241; CEA (P{UAS-Nazo.RNAi.S}unspecified) PMID:38335241 | implicated via orthology, IEA based on 1600014C10Rik (Mmu), C19orf12 (Hsa)
- CG3740 (uncharacterized protein): implicated via orthology, IEA based on 1600014C10Rik (Mmu), C19orf12 (Hsa)
